TG(22:5(7Z,10Z,13Z,16Z,19Z)/20:4(8Z,11Z,14Z,17Z)/o-18:0)
Homo sapiens, Harmonizome dataset HMDB Metabolites of Enzymes

Link: http://www.hmdb.ca/metabolites/HMDB55881
Set type: metabolite
Association: protein-metabolite associations by manual literature curation
Measurement: association by literature curation

Genes (34):
APOA1, APOA4, APOA5, APOB, APOC3, APOE, CD36, CEL, CES1, CETP, CPT1A, CPT1B, CPT2, DGAT1, DGAT2, LIPA, LIPC, LIPE, LIPF, LIPG, LPL, MGLL, MOGAT1, MOGAT2, MOGAT3,
MTTP, P4HB, PLB1, PNLIP, PNLIPRP1, PNLIPRP2, PNPLA3, PNPLA4, SLC27A1
